# NHLH1 (nescient helix-loop-helix 1)

Organism: Homo sapiens
Source: ChEA3 tissue library, liver
Content: genes co-expressed with the factor in samples of this tissue

Co-expressed genes (300):
PSMD11, STIP1, NLGN3, DPF1, PWP2, RABL6, NOP2, CITED1, TWNK, ZMYND19, SPINDOC, GRIN2C, CORT, EIF3B, PLAC8L1, DDX23, GRIN2D, RAB41, SENP3, RRP1B, GCN1, DDX31, CDK5R2, GPR156, DMRTA2,
KRT81, LHX5, TCOF1, YKT6, ARHGAP39, MGAT5B, RAD51L3-RFFL, C22orf23, CRYBA2, RP11-428O23.1, HMGXB3, POLR3A, TSSK5P, POLR2A, FTSJ3, TLX3, EFTUD2, MAPK7, ARFGAP1, PSMC3IP, PPP1R26, MYPN, KIF7, SF3A1, PRRC2B,
CBX2, TEAD4, NUP188, CACNA1G, RP11-571M6.15, QSOX2, PRRC2A, ANKRD13B, QRFP, FLNA, SEC16A, GBX2, NMNAT2, CIZ1, RRP1, PSMD3, RPL39P18, TPD52L2, NACC1, AE000658.25, SHISAL1, DPY19L2P5, TSR1, ACIN1, SPATS2,
NDOR1, NT5C1A, ENTR1, LRP8, ATAD3B, PRPF8, RP1-228P16.1, RPL36AP29, CDK16, PKM, HCN2, CDC6, FOXM1, NSUN2, TCEA1P4, USP5, YBX3, SMARCD1, SPINK6, PDXK, HOXC5, RSPH4A, SRP68, CYCSP6, PKN3,
PIERCE1, CH17-8C20.4, GALR2, TRIM11, HSD17B1P1, FREY1, PRDM12, AC090945.1, HNRNPAB, GPRIN1, PTBP1, ABCF1, ATP1A3, FOXK2, ZNF815P, C2CD2, DROSHA, NONO, UBA1, SNRPCP1, NCOR2, RP11-546B8.6, CDR2L, YBX1, ABCF2,
DBF4B, PHF23, PHKA1, STXBP1, ENO1, DRC2, RBMX2, RP11-401N16.2, KIAA0319, RIMS4, TRIP4, PHF19, LARP1, DLX3, RAB35, DHX37, MAP6D1, GNG13, ZSCAN20, PELP1, BRD9, FXR2, MAML1, S1PR3, AC000111.4,
SNAPC4, MYBBP1A, RP11-434D2.9, HROB, PPP1R14B, TRIM28, NCKAP5L, CAD, KRI1, CHRNA9, TXLNA, LRRC71, CDKN2A, FOXL2, PXN, BCAR3, UBE2FP3, L1CAM, GNG3, TMEM250, BYSL, SLC25A36P1, FAAHP1, NCS1, GNAS,
NOL6, EMC1, EIF5A, CASC3, CHRM4, CAMK2G, ZNF222, FOXD4, ARF3, PRPF19, BRPF1, DAGLB, KCNJ12, UTP4, GPKOW, NELFB, GTF3C2, RP11-666O2.4, RCC2, SURF6, MTHFD1L, AVPR2, AC138744.2, RP11-311P8.2, HOXC9,
KHDRBS1, C5orf47, RP11-31H15.2, ABL1, WRAP53, SNRNP200, AC004985.12, DNAAF8, NOC2L, BASP1, DPPA2, MICALL1, KIAA1549, RP11-15E18.5, GIT1, HOXC13, YTHDF1, POP1, SIX2, RP13-685P2.8, USP42, ELF4, OPN1SW, JPH3, CAMSAP1,
SUPT6H, CCT6A, QRICH1, MCM3AP, MNX1, RP11-2C24.9, BMS1P9, FAM43B, LRFN4, ATAD3A, GTF3C5, JADE2, ROM1, N4BP3, IPPK, PSMD2, RP11-12A20.4, GALR3, AC008264.4, MLLT1, ADM5, DDX56, MAGOH3P, SETD1B, MSTO2P,
GATAD2A, PLCB3, PIGCP2, LDHB, CCT7, CYCSP24, MYOZ2, KRT9, TBC1D10B, UQCRBP2, MYL2, RP11-447H19.3, PAX4, MPP3, MINAR1, EIF4G1, ERCC3, TKT, NIBAN2, SIM2, SRRM5, RAPSN, GDF1, CCDC77, TIGAR,
PRKX, DDX51, RHOV, BICD2, CA6, DYNC1H1, KCNJ1, RP11-14I17.1, HCFC1, SF3A3, ISL2, MYO10, MB, NPY4R2, TM4SF19-DYNLT2B, SLC3A2, ADRM1, EFCAB9, PLCD3, ATP13A1, SPACDR, FGD1, EPHA5, SETD1A, ELAC2
